Gene list: MKI67
Species: Homo sapiens
Database: Harmonizome dataset Pathway Commons Protein-Protein Interactions
Description: marker of proliferation Ki-67. This gene encodes a nuclear protein that is associated with and may be necessary for cellular proliferation. Alternatively spliced transcript variants have been described. A related pseudogene exists on chromosome X. [provided by RefSeq, Mar 2009] (NCBI Entrez Gene Database, 4288)
Link: http://www.ncbi.nlm.nih.gov/gene/4288
Set type: interacting protein
Association: protein-protein associations from low-throughput or high-throughput protein-protein interaction data
Measurement: association by data aggregation

Genes (732):
HNRNPA0 EP400 GNB4 TUBA1C GSN LUZP2 DDX21 SMC4 ZC3H18 SEPTIN9 G3BP2 CAND1 PPP1R10 HSPA8 SMC3 MDC1 RPL8 PRDX1 PRC1 HSPA1B MYL12A GOLGA2 SYNCRIP UPF1 DSP
SRPK2 HOXB9 MARCKS PLEC CSNK2A2 UBN1 MCCC1 ZFP91 GTF3C5 YWHAG RBM14 DCD RPS4X DKC1 SAXO6 H4C6 POLR2E RSL1D1 XPO1 RPL36A NOP56 UBB DNAH2 DHX15 FIS1
BAG2 RPS27 VPS41 PRSS1 RPL10A ATP9A YKT6 RFC1 SURF6 EPS15L1 STAMBPL1 GNL3 URI1 ELAVL1 LAMB1 HMGB1 CDK1 SNRPD1 PPP1R18 RPS20 KRT6B PDCD7 SPTBN2 ATP5F1B RPS3
IQGAP1 PIH1D1 MCCC2 CCDC85C SRSF1 NEBL DAZAP1 RPL36AL U2SURP PSD4 H1-1 JUN NAT10 UBC ARL1 HOXC9 NUFIP2 MRPS27 MRTO4 AP2M1 DDX23 HNRNPH2 PPP2CA HDAC1 PFDN2
FER HNRNPC TCP1 RFC4 THRAP3 EIF6 AURKB TK1 LYAR MYL6 PRPF19 KPNA6 TMED10 H1-2 POF1B RPL6 IER3IP1 SKA2 HINFP RPL13A RPS3A PRPF8 ARCN1 RPL29 CCT8
RPS6 SUGP2 KPNA1 MSANTD4 LENG1 PPP1R13B RPL10 ZNF546 CALM1 GTF3C4 PDCD6 TUFM MTDH DOK6 RPL5 SMARCA5 RPL24 SNX3 MYL6B RPS18 LAS1L EMD PSMD12 RAB1A PTPN23
NKRF SRPK1 GSTP1 HNRNPA2B1 MRPL12 S100A7 ATXN2L HNRNPK PPP2R1A AHNAK RBM39 DDX3X ADISSP GNB2 COL1A1 EEF1A1 TRIM28 SEC16A AIFM1 CBX1 FTSJ3 RRP1 EXOSC10 HNRNPF DDX5
YIPF1 RIMS2 PPP1R11 TTC21B KRT9 HSPA1L SAFB LMNB1 SSRP1 RPS16 PC HACD3 NOP2 ACTR2 POP1 MYO6 MYO1B TPX2 DHX9 LUC7L3 TNPO2 SEMG2 RPL36 PGAM5 ZSWIM9
CUL2 ZFYVE9 PHC2 KRT81 CELF2 RING1 PPP2CB SSBP1 PPP1R13L RPS24 KHDRBS1 DEK LDHB NUCLEOLIN HSP90AA1 H1-3 PKP3 RPS27L EEF1B2 SNAP29 DBN1 RRP12 ESS2 GTSE1 MIDEAS
BET1 RPL27A ZNF768 PTBP3 CNTRL C1QBP RPL37A GATAD2A NAP1L4 BACH1 RPS13 RPS28 RBM10 EPB41L5 HOXC8 CHAF1A PRPF31 MCM5 VIM TUBB RPL21 RPS19BP1 DYNLL2 PRKCB NONO
TPR UBA52 CDCA4 ANAPC10 SFN RPLP2 HSPD1 SCYL2 GLYR1 RPL19 YWHAZ MED8 MYH4 MAPKAPK2 DHX30 PPP1CB CCT6A NUP153 NOP58 H1-10 MYO1C CBX4 MYO1D UBAP2L CDC42
RPL14 H1-4 RANBP2 LACTB IRS4 ACTN1 SRSF5 PPP1R7 CCDC158 RIF1 ASH2L RPL13 PRMT1 PELP1 MRPS22 HNRNPH1 CCT2 WNK4 ZFR AP3B1 LMNA TF ERBIN LARP4 NCCRP1
NOLC1 HSPA9 CDCA2 HCFC2 WDR82 CDC37 FLYWCH1 SNRPA1 SRSF7 KRT16 TP53BP2 MAZ R3HCC1 IPO5 CWC15 HNRNPR MYH10 GTF3C2 TOX4 ACACA KHDRBS2 PSIP1 CAPZB WDR18 TUBA1B
SEC24B PARP1 MYH7B UBTF RPS14 CLTC RPS23 RPAP3 FBL LARP1 SF3B5 KRT85 KRT2 HNRNPL RPSA BCLAF1 SNRNP35 THOC2 CTPS1 BAZ1A COIL CCDC59 CAMSAP3 CSNK2A1 SRRM2
SPOUT1 KPNB1 TP53BP1 CBX5 RABAC1 LIMA1 MSX1 RECQL4 DNAAF10 PRDX3 RER1 DDX50 MZT2B TRIM33 RPL22 RPL23A CHD4 SEC61B STAU1 ARL8B PPP1R2 TBL2 RPRD1A RPL3 FYN
PLS3 ACACB ZC3HAV1 RPS15A PHC3 GFAP HCFC1 LMTK2 PIP TRIP12 PPP1R9B RDX HIKESHI RPL11 YTHDF2 EWSR1 LRRC59 LSM14A CCT3 TAF15 CFL1 YWHAE RBBP6 PWP1 MYH13
WDR41 CENPF HDAC2 PML WDHD1 ASF1A YBX1 SIRT7 MYH9 CPT1A PPP3CB HAUS6 GTPBP4 RPL17 MRPS9 NUP155 UPF2 G3BP1 BMI1 ASAP1 GNB1 TMPO UTP3 PPP1CA TUBA1A
HOXA9 TIMM44 BCAS2 HNRNPA1L2 ZNF512B RUVBL2 CCDC85B KIF15 RFC2 HDAC9 MOV10 DES H2BC12L TOP1 RPL4 TOP2B NEFM CCT4 COA5 SHOC2 PABPC1 RPS26 RPS17 LSM2 NUP62
KLF16 NUMA1 RPL38 KRT14 MYLK2 ECPAS EXOSC4 CPSF6 RPS2 ARSB SKA3 PASK MYBBP1A PRKDC PPP1CC DDX3Y ACTB SAFB2 RPS9 BRI3BP ACSM2B CAD CNST RPL12 PPRC1
EIF4G3 ACIN1 ESR1 CHD7 CAPRIN1 KPNA4 POLR2A RAB10 GAPDH PPIL1 ADAR DDX27 TERF2 SNRNP200 MAP7 HNRNPUL1 VAT1 JUP PTCD3 KRT10 RCBTB1 PFDN6 RAE1 SF3B1 RPS7
PRP4K RCC1 RBFOX2 SUMO2 ACTR1A CNOT12 VMAC ACTC1 TOPBP1 SCRIB HMMR CEP55 SFPQ HSPA5 SACK1D MED30 SRI U2AF2 RAB8B TIA1 TNPO1 HNRNPA3 RPN1 GNL3L SRSF2
DFFA TFCP2 PPP2R2B PCCA STK31 NEFH ZMAT5 SRRM1 RNF17 CBX3 SPTAN1 RBM28 MED1 TXN CGN SERPINE1 KANK2 BAIAP2L1 INTS1 RNF2 RPL7 RPL35A POLR1E RRP1B FLNB
EFTUD2 DDX17 SRSF3 TCOF1 ZNF638 CCT7 MED17 RPLP1 FUS CAPZA1 GCC2 TP53 S100A8 KRT32 PDRG1 TOP2A NCOR1 DDX54 PCCB RNPC3 RPL18A H2AX PURA SRP19 UBR3
RPL30 POM121 RPL15 CSE1L CHEK1 CDK2 TARDBP HNRNPAB SHROOM3 TUBB4B PIAS1 S100A9 ALKBH7 DNAJA2 YWHAB SENP3 RPS25 RPLP0 SMN2 YWHAQ ZCCHC8 ABL1 RBBP4 SIK2 RPL23
KRT78 FXR2 MTREX ANXA2 YLPM1 SMG1 GRPEL1 DDX6 PPP1R9A MRPS15 FMR1 HSP90AB1 TPRN HEY1 UNC45A SUPT16H RUVBL1 GCN1 MYH14 RAC3 KIF18A WDR36 MARK2 COX5B FOXP4
NUP50 ESR2 DNAJB11 CDC23 RAN KRT5 PCMT1 SNRPA PCGF6 C1orf35 SRSF6 KPNA2 GTF3C3 NPM1 WDR48 TECR HNRNPA1 AKAP8 MED4 GIPC1 ILF2 SERTAD4 THEM6 MATR3 RPL7A
ATAD3A PHC1 KRT33B VPS13D EPPK1 RPL28 MYH7 SRC ZC3H11A LRRK2 RPS10 MAP7D2 PPP1R8 EIF4G1 RBM25 SMARCB1 ERCC6 ILF3 SPTBN1 FLNA HNRNPM SUMO1 FIP1L1 LGALS7B TFRC
YWHAH PPP4C NACA PPP2R1B ALYREF NCOA3 SERBP1 EIF2A XPO5 MLLT1 SGO2 HNRNPU SKA1 HNRNPCL1 KRT1 NRIP1 YBX3 HNRNPD TNRC6C RPS11 KRT31 HJURP PCGF2 RBM7 RBBP7
RPS12 RPS8 RPL18 DDX18 RANBP1 PRDX4 CLASP1 DNAJC9 CCT5 PRPF40A ECH1 CSNK2B SERPINB4 SF3B3 ZRANB2 GNL2 SLC25A5 NUP93 SNRPE RAB23 PURB RBMX BCL7C OGT ACTR3
LSM12 DECR1 TRIP11 ALB KPNA3 RPN2 EIF4A1
